Gene set: joint stiffness
Species: Homo sapiens
Database: Harmonizome dataset HPO Gene-Disease Associations
Description: Joint stiffness is a perceived sensation of tightness in a joint or joints when attempting to move them after a period of inactivity. Joint stiffness typically subsides over time. (Human Phenotype Ontology, HP_0001387)
Link: http://compbio.charite.de/hpoweb/showterm?id=HP:0001387
Set type: phenotype
Association: gene-phenotype associations by mapping disease genes to disease phenotypes
Measurement: association by data aggregation

Genes (23):
- LEMD3 (LEM domain containing 3)
- SGSH (N-sulfoglucosamine sulfohydrolase)
- TPM2 (tropomyosin 2)
- HGSNAT (heparan-alpha-glucosaminide N-acetyltransferase)
- COL2A1 (collagen type II alpha 1 chain)
- PRG4 (proteoglycan 4)
- PTF1A (pancreas associated transcription factor 1a)
- ARSB (arylsulfatase B)
- ADAMTSL2 (ADAMTS like 2)
- CCN6 (cellular communication network factor 6)
- FBN1 (fibrillin 1)
- BANF1 (barrier to autointegration nuclear assembly factor 1)
- RECQL4 (RecQ like helicase 4)
- NAGLU (N-acetyl-alpha-glucosaminidase)
- GNS (glucosamine (N-acetyl)-6-sulfatase)
- STING1 (stimulator of interferon response cGAMP interactor 1)
- LMNA (lamin A/C)
- COMP (cartilage oligomeric matrix protein)
- GNPTG (N-acetylglucosamine-1-phosphate transferase subunit gamma)
- LTBP2 (latent transforming growth factor beta binding protein 2)
- ADAMTS10 (ADAM metallopeptidase with thrombospondin type 1 motif 10)
- IDUA (alpha-L-iduronidase)
- GLB1 (galactosidase beta 1)
